# Calmodulin antagonist-1

Organism: Homo sapiens
Source: Probes & Drugs

Targets (16):
- CHRM1 (cholinergic receptor muscarinic 1): biochemical pActivity 4.8
- CYP1A2 (cytochrome P450 family 1 subfamily A member 2): biochemical pActivity 4.8
- CYP2C19 (cytochrome P450 family 2 subfamily C member 19): biochemical pActivity 7.0
- CYP2C9 (cytochrome P450 family 2 subfamily C member 9): biochemical pActivity 4.9
- CYP2D6 (cytochrome P450 family 2 subfamily D member 6 (gene/pseudogene)): biochemical pActivity 4.4
- CYP3A4 (cytochrome P450 family 3 subfamily A member 4): biochemical pActivity 4.6
- GMNN (geminin DNA replication inhibitor): biochemical pActivity 4.95
- KMT2A (lysine methyltransferase 2A): biochemical pActivity 4.75
- LMNA (lamin A/C): biochemical pActivity 8.35
- MAPK1 (mitogen-activated protein kinase 1): biochemical pActivity 4.4
- MEN1 (menin 1): biochemical pActivity 4.75
- NFKB1 (nuclear factor kappa B subunit 1): biochemical pActivity 4.75
- NPSR1 (neuropeptide S receptor 1): biochemical pActivity 4.8
- PMP22 (peripheral myelin protein 22): biochemical pActivity 4.62
- THPO (thrombopoietin): biochemical pActivity 5.0
- TP53 (tumor protein p53): biochemical pActivity 4.8
